microRNA set: clathrin coat disassembly (GO:0072318)
Species: Rattus norvegicus
Database: miEAA, GO Annotations indirect mature

microRNAs (1):
rno-miR-17-5p
